regulation of meiotic nuclear division
Rattus norvegicus, Gene Ontology annotations

Any process that modulates the frequency, rate or extent of meiotic nuclear division, the process in which the nucleus of a diploid cell divides twice forming four haploid cells, one or more of which usually function as gametes.

Identifier: GO:0040020
Parent terms: is a regulation of cell cycle process; is a regulation of meiotic cell cycle; is a regulation of nuclear division
Regulates: regulates meiotic nuclear division
Child terms with annotated genes: negative regulation of meiotic nuclear division (12); positive regulation of meiotic nuclear division (20); regulation of meiosis I (7)
Aspect: biological process
Evidence codes: ISO sequence orthology

Genes annotated directly: acts upstream of or within, ISO (8):
Calr, Cdc20, Fbxo43, Fbxo5, Fzr1, Gpr3, Mos, Pde3a

Further genes annotated to more specific terms (32):
Camk2b Dazl Dmrt1 Eif4g3 Gja1 Hormad1 Hormad2 Lif Meiosin Msx1 Msx2 Nanos2 Npm2 Npr2 Ooep Osm Piwil2 Plcb1 Prdm9 Prkar1a Psma8 Rad1 Rad51ap1 Rps6ka2 Sirt2
Stra8 Trip13 Ube2b Wee2 Wnt4 Wnt5a Zwint
